Relations of Homo sapiens KRBOX5 in curated interaction databases, through Pathway Commons

KRBOX5 interacts with APP (BioGRID) [PMID 21832049]; CUL3 (BioGRID) [PMID 35563538]; PIAS1 (BioGRID) [PMID 34537242]; TRIM28 (IntAct/BioGRID) [PMID 28514442, 33961781]; VAC14 (IntAct/BioGRID) [PMID 32296183].